Organism: Mus musculus
Source: RegNetwork

Targets (555):
4921517D22Rik, Aar2, Abcc5, Acot7, Acsf2, Acvr2a, Adarb1, Adgrg2, Adissp, Adra2b, Agap2, Ager, Ahctf1, Ahcyl2, AI836003, Alms1, Ankrd16, Ankrd28, Ankrd52, Antxr1, Aox4, Areg, Arfgap2, Arfip1, Arhgap21,
Arhgap26, Arhgdib, Arhgef10l, Arhgef28, Arid1a, Arid1b, Arid4b, Arl6ip1, Arl8b, Armc8, Arrb1, Ash1l, Aspa, Atad5, Atl2, Atxn1, Atxn2l, Atxn7l1, AU022751, AW554918, Axin1, Azin1, B230219D22Rik, Bacc1, Baz2a,
Baz2b, Bbx, Bcl11a, Bcl2l1, Bcl2l14, Bend3, Bfar, Bhlhe23, Bpnt2, Brd4, Btnl1, Bzw1, Bzw2, C1ql3, C2cd2l, Cabcoco1, Cacna2d1, Cacna2d2, Cadm4, Camk2n2, Camta1, Cap2, Capn5, Capstert, Capzb,
Card6, Cartpt, Cbl, Cbln1, Ccdc32, Ccng2, Cd24a, Cd83, Cdc26, Cdc50a, Cdkn1b, Cdon, Cds2, Cebpg, Celf1, Celf2, Cenpv, Cftr, Clmn, Clock, Clvs2, Cmtm4, Cnot7, Cntn3, Cobl,
Cog3, Col22a1, Cplx3, Cpsf6, Crabp2, Crb3, Crk, Csrnp3, Ctcf, Cul1, Cul4a, Cxadr, Cyria, D16Ertd472e, Dbc1, Dclk1, Depdc1b, Dhcr24, Dhx36, Dkk1, Dlg2, Dlgap2, Dlgap4, Dmrtc1a, Dmtn,
Dnajb9, Dnajc6, Dner, Dok2, Dok5, Dpy19l1, Dsc1, Dtna, Dusp7, Dynlt5, Dyrk1a, Ednrb, Egr1, Egr2, Eif4b, Eif4e, Eif4g2, Elavl1, En1, Enc1, Ep300, Epb41, Ergic1, Eri3, Ets1,
Eya4, Fam13b, Fam53c, Fam78b, Fasl, Fat2, Fbxo30, Fbxo44, Fchsd1, Fhip2b, Fjx1, Fkbp1b, Fmr1, Fnbp1l, Foxk2, Foxp1, Fryl, Fubp1, Fut8, Fzd3, Fzd4, Galnt4, Garre1, Gatad2a, Gdi2,
Gfra3, Gga3, Gjb5, Glipr2, Gls, Glyr1, Gm6878, Gnaq, Gpr180, Gpx5, Gria1, Gripap1, Grk6, Grpr, Grsf1, Gsk3b, Gskip, Gtf2e1, Gxylt2, H3f3a, Hand2, Hao2, Hapstr1, Hax1, Hcfc1r1,
Hectd1, Herc4, Hexim1, Hivep1, Hmbox1, Hmga2, Hmox1, Hnrnpdl, Hnrnpl, Hoxa1, Hoxb8, Hoxc6, Hoxd10, Hs3st5, Hsd17b8, Hycc2, Idh1, Ikzf2, Ilrun, Ing2, Ino80d, Inppl1, Insig2, Ipo5, Irs4,
Irx3, Itga1, Itprid2, Jag1, Jak2, Jcad, Kat6a, Kcnc1, Kcnj8, Kcnk3, Kctd15, Kctd6, Kdm6b, Khdrbs3, Kif18a, Kif2a, Kif3c, Klhl11, Klhl2, Klhl9, Klk10, Kmt2a, Kpnb1, Krtap6-1, Lamc1,
Larp4, Lasp1, Lgr5, Limk1, Lin28b, Lmx1a, Lrp12, Lrrc28, Lrrc58, Lsm11, Ltb, Macf1, Madd, Magel2, Map1a, Map3k1, Mapre2, Mark3, Max, Mbnl3, Mcts1, Mga, Mib1, Mier1, Mip,
Mkx, Mmab, Mmp16, Mmrn1, Mphosph9, Mrfap1, Mrtfa, Msantd3, Msi2, Msmo1, Msr1, Msrb3, Mta2, Mtf2, Mtfr1l, Mtmr3, Mtus1, Muc19, Mvb12b, Mybl1, Myh2, Mylk2, Nbea, Ncbp1, Ncoa3,
Ncoa6, Ndn, Nectin4, Negr1, Nek3, Nhlrc2, Nhp2, Nip7, Nkx2-2, Nol4l, Nop10, Npas3, Npepps, Nr2f2, Nr3c1, Nr6a1, Nrxn1, Nsd1, Nsd2, Nt5c3, Nt5c3b, Ntm, Nts, Nudt11, Nudt7,
Nup153, Ocrl, Ormdl3, Osgin2, Otud3, Oxnad1, Paip2, Panx1, Parp6, Pawr, Pax9, Pcdh10, Pcdh12, Pcf11, Pdcd7, Pde10a, Pde3a, Pdgfra, Pdp1, Pds5b, Pdzd8, Pgm2, Phb1, Phc1, Phc2,
Phf21a, Phf3, Phf6, Pitpnm1, Pitx2, Pkia, Pkig, Pla2g4a, Plekha1, Plekhm3, Plpp7, Plxnc1, Pnlip, Pnpla2, Polg, Polq, Ppip5k1, Ppm1a, Ppp1r9a, Ppp3r1, Prdm16, Prkaa1, Prkcd, Prkd1, Prl6a1,
Prl8a1, Prpf4b, Prr7, Prrc2b, Prrg3, Prtg, Prx, Psmc5, Psmd14, Psme3ip1, Ptgr3, Ptma, Ptp4a3, Ptx3, Pum1, Pum2, Qki, Rab29, Rabgap1, Rabgap1l, Rabgef1, Ralgps1, Rapgef6, Rapgefl1, Rasa1,
Rasd1, Rbms1, Rbpms, Rc3h2, Rcl1, Reep1, Ret, Rfx3, Rfx7, Rgs17, Rictor, Rnf103, Rnf145, Rnf38, Rpgrip1l, Rps6kb1, Rsbn1, Runx1t1, Rwdd4a, S1pr1, Samtor, Scaf8, Scn8a, Sdcbp, Sec23b,
Sec61a2, Sema3d, Sema6a, Serac1, Serbp1, Serpinh1, Setbp1, Sf3b1, Sh2b1, Sh2d4a, Sh3d19, Skida1, Slc11a2, Slc20a1, Slc2a4, Slc39a10, Slc4a10, Slc6a4, Slc6a8, Slc7a11, Slc8a1, Sltm, Smg1, Smpdl3a, Snrk,
Sntg2, Snw1, Sp9, Spag11a, Spin1, Spire1, Spmap2l, Spock2, Srf, Srpk2, Srsf1, Ssu2, St8sia1, St8sia3, St8sia4, Stard7, Stk35, Stox2, Strn4, Stx11, Stx16, Stx8, Sumf1, Syde1, Syn2,
Syncrip, Syt11, Syt6, Tanc2, Tapt1, Tasor, Tbc1d25, Tbr1, Tcerg1, Tead1, Tet3, Tfeb, Tgfbr2, Thbs1, Thra, Tiam1, Tm9sf1, Tmed2, Tmem106b, Tmem202, Tmpo, Tmx1, Tnrc6b, Trip11, Trip12,
Trit1, Trp53bp1, Trp63, Tsc1, Tspan3, Tspoap1, Ttc13, Ttll7, Tyrp1, Uba2, Uba3, Ube2d2a, Ube2o, Ube4a, Ubn2, Ubp1, Unc45b, Usp12, Vapb, Vax2, Vegfa, Vkorc1l1, Vps13c, Vsig8, Vstm2a,
Vwa3b, Vwce, Wasf1, Washc3, Wdr82, Wnt5a, Xiap, Xirp2, Xkr9, Xkrx, Xpo7, Yes1, Yy1, Zbtb4, Zcchc12, Zdhhc14, Zeb2, Zfp148, Zfp36l1, Zfp462, Zfp516, Zfp518a, Zfp92, Zfx, Zfyve28,
Zkscan1, Zmym2, Zscan12, Zyg11b, Zzz3

Regulator: mmu-miR-377-3p
